Transcription factor: NFXL1 (nuclear transcription factor, X-box binding like 1)
Species: Homo sapiens
Database: ChEA3 tissue library, innate immunity
Content: genes co-expressed with the factor in samples of this tissue

Co-expressed genes (300):
RRP1B CTTNBP2 BLTP2 GPD1L FGL2 MAN1C1 RBMS2 CLEC10A CTNNAL1 TMEM45B PTPRO RFXAP CD1A HACD2 SUFU ITPRIPL1 GASK1A EMB CXCR2P1 FOXQ1 ALOX15 TAL1 AQP3 AKAP5 QPRT
CD1E HPS5 FZD2 NAAA XKR3 NMNAT3 VCL AP2M1 HOMER2 GALNT18 CDR2L SLC9A5 CD200R1 PPM1L PRPS1 C1orf115 OTULINL NPR1 SLA CREBL2 PPM1F PALD1 SLC27A3 SPN APOL4
KCNK6 CLEC4A FFAR4 NAGA CARD9 NAIP FCER1A SLC12A9 FURIN RNASE6 ESPNL ATP10D RRS1 GPR20 CD1B DUOX1 TTC7A ARHGAP18 DUOXA2 TAPT1 ITIH6 CTB-147N14.4 SCN9A SLC30A4 ENTREP1
TACSTD2 FGD2 ADAM15 MID2 ACTR2 HR REEP5 RP11-136C24.3 TTC9C ADCY7 SUOX PARP4 KIAA1671 DNMT1 MOCOS RP5-850E9.3 CAVIN2 WIPF1 INPP5D DUOXA1 ELK1P1 ARPIN MFNG FCER2 RP4-620F22.3
SEC14L5 DOK2 TMT1A WDFY4 DHRS2 TTC13 RHO WNT5B NAGPA ARHGAP9 NISCH LIPA CSF1R PHTF2 CD1C IPCEF1 MAT2B POU5F1P3 ARL6IP5 EEF2K FKBP1B GCSHP4 C10orf105 ABCA6 SPINT2
FOXE3 MTMR10 MRTFA LOC100421166 RAB31 SLC46A1 FAM90A1 FOXJ2 ADAM12 RUFY4 GCNT1 MPTX1 RP11-49I11.3 SEPHS1 SLC35F3 FHOD1 PRSS3 AP1B1 GPT ERI1 RP11-848G14.2 RGS14 DUOX2 COTL1 RP11-49I11.2
SLX4 MYZAP CTSC CD209 MFSD6 ZNF443 DUXAP2 ADAMTSL4 MYORG DOCK10 TGFBR2 TIFAB SMARCD2 RP11-38O14.5 CHCHD7 PLCB2 AGPAT1 CD74 HRH4 FCHO1 AP2A2 SLC25A30 ROGDI APBB1IP EVL
CEBPA IL13RA1 PAK1 ZNF217 SLC7A8 NIPAL1 F13A1 RP11-848G14.5 SLC18A2 NUDT19P3 PRAG1 RASSF7 AKAP10 NCKAP1L MAN2A2 SLC46A3 SHPK CD93 ZNF710 RAB15 MAOA TMEM236 ARHGEF15 CISH TDRKH
GDI2 FES RGS18 CR848007.2 TPP2 TRPV1 CTD-2054N24.1 CYP4F2 AFF1 TRBV26OR9-2 SNX29 CMTM8 ZMYM6 ADGRG6 SNX18P8 GDPD5 CLIC2 FAR1 MAPK1 SULF2 GPR155 CAT GCOM1 TRIM10 SPOP
SYK MAPKAPK3 GXYLT1P4 GRK3 HLA-DPA1 RAP1GAP ADHFE1 GNAI2 XXYLT1 LRRC8C PPM1M GUCA1A IL27RA GDF9 RAP1A RHPN1 NOP9 TBC1D14 TXNIP VASH1 ALAD CERK PTGER3 CA5AP1 KCNK13
MRC1 NXPH3 ARHGAP45 TBC1D5 IKZF4 CCNH RPL7AP64 TMEM273 DENND4B PICALM POLD1 TNFRSF11A FKBP1A NUDT16L2P RXRA ISYNA1 AUH CPOX PKIB SNX18P4 MTMR12 ZNF366 B3GNT6 PPP1R7 HERC3
MARCHF1 ATXN1 CBFB SEPHS1P6 CLEC7A RP11-497H16.7 IKBKB FAM53A KIFC2 TSKS EPB41L2 STK32C PIGN DENND1B CBX6 ST6GAL1 GSN JAML DCANP1 WWP1 MYRF SUCNR1 CBL CTD-2545G14.2 IL1RAP
